REPIN1 (replication initiator 1)
Homo sapiens, ChEA3 tissue library, lymphatic

Content: genes co-expressed with the factor in samples of this tissue

Co-expressed genes (300):
ZNF444, WDR5, CLUH, PTGES2, DUS1L, SYMPK, OXER1, TMEM190, MAP2K2, SMARCD2, BOP1, ENTR1, IRAK1, SLC66A2, SELENOO, ZNF672, RNPEP, BTBD2, SH3GLB2, VARS1, BAG6, INTS1, TRAP1, PEX6, VAC14,
KIFC2, MBD3, TYMP, ZNF598, ZNF787, MTA1, ZFTRAF1, AKAP8L, SAMD1, KAT2A, VARS2, NADK, FAM3A, ZACN, AKT2, OGFR, SNRNP70, CTBP1, NSMF, USF2, HGH1, APOE, TRAPPC14, FBXL6, NPLOC4,
EMC10, MEN1, RNF208, FASTK, AC009963.3, CCDC106, SREBF1, PPP6R2, MBD6, MKNK2, ASPSCR1, PRPF19, ATP13A1, COL27A1, PSMD3, TMEM259, SCRIB, LONP1, PSMC1P5, TPCN1, SH2B1, GATD1, TMEM203, NAGLU, CPLX1,
HDGF, FPGS, SLC25A1, VPS4A, RABL6, SEPHS2, PRKACA, SCAF1, ANGPTL6, MZF1, EIF3B, POLRMT, PEX5, QTRT1, U2AF2, F8A1, FIZ1, PPP2R3B, TMEM198B, SLC17A9, FAM50A, PABPN1, FBXO46, HSF1, CLCN7,
CTB-50L17.10, ARFGAP1, MIB2, CDIPT, ZNF579, HRAS, GRINA, PIK3R2, DNAJB2, KIAA0930, STPG3, CXXC5, TPRN, RECQL5, TMEM150B, ULK1, ADAMTS14, GAA, DGAT1, ENDOG, ABHD8, SNAPC4, SRSF9, GLI4, BASP1,
HS6ST1, IFI30, LSM14B, STK11, ESRRA, PPIF, ATAD3B, INO80E, TELO2, PPP1R16A, ADAMTS13, PTOV1, TNFAIP2, PPP1R37, RASSF4, CC2D1A, ABCB8, MRPL4, PBX2, DNPH1, UPF1, PIGQ, SHARPIN, CARM1, SPDYC,
FGFR4, URGCP, APOC1, ALDH16A1, RAB40C, C8orf82, C2, PGAP6, RP5-882O7.1, TBX10, PUS1, TAF6L, RNF187, TMEM161A, CAMSAP3, UBE2Z, MCRIP2, SLC12A9, ANTKMT, ATXN7L3, ERGIC1, TMEM129, CTSZ, UCN, TTLL12,
WDR13, MTG2, D2HGDH, SH2B2, MMP15, EPN1, TYSND1, ZNF512B, MATCAP1, FAM20C, PNKD, ADAT3, NACC1, PITPNA, CYBA, EXOC3L4, BAP1, IDUA, RPS6KA4, MROH6, SPATA25, SH3BP5L, CBX8, MST1, RUSF1,
GNPTG, ASAP3, MXD4, PPP4C, HDAC10, PILRB, CYC1, SLC33A2, ISOC2, DCAF8, GRHPR, ABAT, KB-226F1.4, BANF1P2, RFNG, TCF3, ELMO3, ANAPC2, CLDN1, RP11-616K6.1, LRRC26, MYPOP, TRIM28, FOXD4L3, RELL2,
OLFM2, FBRSL1, ABHD12, VAV2, TMPRSS9, CDK5RAP3, UBALD1, GET4, LCAT, HAAO, ARHGAP39, SMG5, ZNF511-PRAP1, CLK2, PRKCSH, MTSS2, PLXNB1, MFSD12, FAM174C, LRP5L, ABCC6, TNPO2, MAMDC4, MRPS34, RCC1L,
CARS2, NELFB, ZNF692, MYL5, GRAMD4, TRMT1, MPND, NANOGNBP3, PACS2, ENTPD8, TBC1D10B, CLPTM1L, SMOC1, C4B, IRF2BP1, ZBTB48, MZB1, C4A, APCS, SLC1A1, ATF5, MRPL41, GCKR, ZNF513, DDX54,
RP11-514P8.6, NGEF, APOB, LYPD1, CYP2C18, CPSF4, NAPRT, NCLN, SCARB1, KDM4B, CPS1, ZFAND3, CAPN15, INPPL1, FBXW5, BCL3, TMEM163, VTN, MOGS, AHCY, FGA, FAM167B, NOXA1, DECR2, STRN4
